Organism: Homo sapiens
Source: Gene Ontology annotations
Aspect: biological process
Evidence codes: IDA direct assay

Genes annotated directly (1):
- MACROH2A1 (macroH2A.1 histone): involved in, IDA (has input TNKS) PMID:26373281

GO term: negative regulation of protein localization to chromosome, telomeric region
Any process that stops, prevents or reduces the frequency, rate or extent of protein localization to chromosome, telomeric region.
Identifier: GO:1904815
Synonyms: down regulation of protein localisation to chromosome, telomeric region; down regulation of protein localization to chromosome, telomeric region; down regulation of protein localization to telomere; down-regulation of protein localisation to chromosome, telomeric region; down-regulation of protein localization to chromosome, telomeric region; down-regulation of protein localization to telomere
Parent terms: is a negative regulation of protein localization; is a regulation of protein localization to chromosome, telomeric region
Regulates: negatively regulates protein localization to chromosome, telomeric region
